# urinary system epithelium

Organism: Mus musculus
Source: Alliance of Genome Resources curated wild-type expression
Aspect: anatomical structure
Further genes annotated only to more specific terms: 678

Genes expressed here (4):
- Htra1 (HtrA serine peptidase 1): (TS26, immunohistochemistry) PMID:15557215
- Itga6 (integrin alpha 6): (TS19, immunohistochemistry) PMID:9013328
- Cdh1 (cadherin 1): (TS28, immunohistochemistry) PMID:26283270; (TS25, immunohistochemistry) PMID:26283270
- Upk3a (uroplakin 3A): (TS23, immunohistochemistry)

Identifier: EMAPA:35953
Parent terms: is a epithelium; part of urinary system
Child terms with annotated genes: cloacal epithelium (7); epithelium of urogenital sinus (101); metanephros epithelium (205); urothelium (507)
